GO term: basic amino acid transmembrane export from vacuole
Species: Homo sapiens
Database: Gene Ontology annotations
Description: The directed movement of basic amino acids out of the vacuole, across the vacuolar membrane.
Identifier: GO:0034488
Parent terms: is a amino acid transmembrane export from vacuole; is a vacuolar amino acid transmembrane transport; is a basic amino acid transmembrane transport
Aspect: biological process
Evidence codes: IBA biological aspect of ancestor

Genes annotated directly (3):
- SLC66A1 (solute carrier family 66 member 1): involved in, IBA
- SLC66A1LP (solute carrier family 66 member 1 like, pseudogene): involved in, IBA
- TMEM44 (transmembrane protein 44): involved in, IBA
